Thylakoid lumen
Homo sapiens, Enrichr library Jensen COMPARTMENTS

Set type: proteins located in a subcellular compartment
Resource: http://compartments.jensenlab.org/

Genes (48):
AIP APEH APP ATP23 BFSP2 BMPR2 CDC5L CHCHD4 CLPP COL2A1 COPRS COX4I1 CSN2 CYP26A1 DECR1 DRAM2 EPHA2 FES FKBP2 GFER GPR152 GZMK HSPE1 HTRA1 ME3
MIPEP NIN OGT OMA1 PEX19 PIN1 PNMA6B PPIA PPIG PPP1R14A SCGB1D4 SCX SFTPB SNRPB SPX SUMF2 TACSTD2 TXK VKORC1 WDFY2 WDTC1 XPNPEP3 YME1L1
